# chloride channel inhibitor activity

Organism: Canis lupus familiaris
Source: Gene Ontology annotations
Aspect: molecular function
Evidence codes: IEA electronic annotation; ISS sequence or structural similarity

Binds to and stops, prevents, or reduces the activity of a chloride channel.

Genes annotated directly (2):
- ANO9 (anoctamin 9): enables, IEA
- CFTR (CF transmembrane conductance regulator): enables, IEA; ISS

Identifier: GO:0019869
Parent terms: is a ion channel inhibitor activity; is a chloride channel regulator activity
